Organism: Homo sapiens
Source: miEAA, GO Annotations indirect mature

microRNAs (161):
hsa-miR-4298, hsa-miR-657, hsa-miR-30b-3p, hsa-miR-6817-3p, hsa-miR-7977, hsa-miR-4747-5p, hsa-miR-6716-5p, hsa-miR-1253, hsa-miR-4428, hsa-miR-920, hsa-miR-651-3p, hsa-miR-124-3p, hsa-miR-4789-3p, hsa-miR-504-3p, hsa-miR-564, hsa-miR-5003-3p, hsa-miR-3927-3p, hsa-miR-362-3p, hsa-miR-4793-5p, hsa-miR-3665, hsa-miR-3941, hsa-miR-942-5p, hsa-miR-887-5p, hsa-miR-372-5p, hsa-miR-6808-5p,
hsa-miR-5011-5p, hsa-miR-1277-5p, hsa-miR-6780a-5p, hsa-miR-30c-2-3p, hsa-miR-3924, hsa-miR-4270, hsa-miR-5590-5p, hsa-miR-6515-3p, hsa-miR-548aj-5p, hsa-miR-939-3p, hsa-miR-4286, hsa-miR-1827, hsa-miR-6754-5p, hsa-miR-4300, hsa-miR-4753-3p, hsa-miR-487a-3p, hsa-miR-1468-3p, hsa-miR-603, hsa-miR-212-3p, hsa-miR-29b-1-5p, hsa-miR-196b-5p, hsa-miR-616-5p, hsa-miR-154-3p, hsa-miR-4487, hsa-miR-19b-3p,
hsa-miR-34a-5p, hsa-miR-7161-3p, hsa-miR-3619-5p, hsa-miR-6726-5p, hsa-miR-4666a-5p, hsa-miR-24-3p, hsa-miR-5591-5p, hsa-miR-4789-5p, hsa-miR-122-5p, hsa-miR-552-5p, hsa-miR-761, hsa-miR-19a-3p, hsa-miR-2115-3p, hsa-miR-362-5p, hsa-miR-8485, hsa-miR-4434, hsa-miR-3122, hsa-miR-6788-5p, hsa-miR-4284, hsa-miR-6124, hsa-miR-1-5p, hsa-miR-3689b-3p, hsa-miR-3689a-3p, hsa-miR-500b-5p, hsa-miR-602,
hsa-miR-331-5p, hsa-miR-7110-3p, hsa-miR-940, hsa-miR-3189-3p, hsa-miR-29b-2-5p, hsa-miR-206, hsa-miR-6165, hsa-miR-329-3p, hsa-miR-3529-3p, hsa-miR-4646-5p, hsa-miR-6831-5p, hsa-miR-4680-5p, hsa-miR-3646, hsa-miR-6505-5p, hsa-miR-6893-5p, hsa-miR-181a-2-3p, hsa-miR-6852-5p, hsa-miR-3913-5p, hsa-miR-6817-5p, hsa-miR-212-5p, hsa-miR-3152-5p, hsa-miR-4533, hsa-miR-5196-5p, hsa-miR-3689c, hsa-miR-371b-5p,
hsa-miR-9500, hsa-miR-150-5p, hsa-miR-613, hsa-miR-204-3p, hsa-miR-3613-3p, hsa-miR-6845-3p, hsa-miR-214-3p, hsa-miR-6833-3p, hsa-miR-9-5p, hsa-miR-5703, hsa-miR-6509-5p, hsa-miR-4768-5p, hsa-miR-1302, hsa-miR-5003-5p, hsa-miR-33a-5p, hsa-miR-302b-5p, hsa-miR-4441, hsa-miR-5580-3p, hsa-miR-26b-5p, hsa-miR-377-3p, hsa-miR-6742-3p, hsa-miR-6873-3p, hsa-miR-1343-3p, hsa-miR-548x-5p, hsa-miR-548g-5p,
hsa-miR-1236-3p, hsa-miR-1273h-5p, hsa-miR-7850-5p, hsa-miR-4769-3p, hsa-miR-196a-5p, hsa-miR-340-5p, hsa-miR-383-3p, hsa-miR-548aw, hsa-miR-6074, hsa-miR-6836-3p, hsa-miR-4516, hsa-miR-7-1-3p, hsa-miR-373-5p, hsa-miR-30c-1-3p, hsa-miR-1207-5p, hsa-miR-28-3p, hsa-miR-190a-3p, hsa-miR-6809-3p, hsa-miR-5681b, hsa-miR-6779-5p, hsa-miR-203a-3p, hsa-miR-335-5p, hsa-miR-4514, hsa-miR-371a-5p, hsa-miR-6783-3p,
hsa-miR-3065-5p, hsa-miR-586, hsa-miR-1-3p, hsa-miR-513a-5p, hsa-miR-302d-5p, hsa-miR-6776-3p, hsa-miR-34b-3p, hsa-miR-4763-3p, hsa-miR-342-3p, hsa-miR-548f-5p, hsa-miR-4759

microRNA set: regulation of resting membrane potential (GO:0060075)
